Organism: Canis lupus familiaris
Source: Gene Ontology annotations
Aspect: molecular function
Evidence codes: IEA electronic annotation

Genes annotated directly: enables, IEA (4):
- GDNF
- LOC119864770 (neurturin)
- NRTN (neurturin)
- PSPN (persephin)

GO term: glial cell-derived neurotrophic factor receptor binding
A growth factor that binds selectively and non-covalently to glial cell-derived neurotrophic factor receptors.
Identifier: GO:0030116
Parent terms: is a growth factor receptor binding
